Relations of Homo sapiens PDZK1IP1 in MSigDB transcription factor motif sets, through Pathway Commons

PDZK1IP1 has its expression controlled by HNF1A; MAZ; PDX1.